# Hypoglossal Nerve Injuries

Organism: Homo sapiens
Source: Rat Genome Database disease ontology annotations
Evidence codes: ISO sequence orthology

Traumatic injuries to the HYPOGLOSSAL NERVE.

Genes annotated directly (20):
- ACVR1B (activin A receptor type 1B): ISO PMID:9013782
- ADAMTS1 (ADAM metallopeptidase with thrombospondin type 1 motif 1): ISO PMID:11311987
- AIF1 (allograft inflammatory factor 1): ISO PMID:9698327
- CSNK2B (casein kinase 2 beta): ISO PMID:11068334
- FGF2 (fibroblast growth factor 2): ISO PMID:9183688
- FGFR1 (fibroblast growth factor receptor 1): ISO PMID:9183688
- GFRA1 (GDNF family receptor alpha 1): ISO PMID:10407179
- IL1R1 (interleukin 1 receptor type 1): ISO PMID:11311987
- MCAM (melanoma cell adhesion molecule): ISO PMID:10076889
- MME (membrane metalloendopeptidase): ISO PMID:8201016
- PRKACA (protein kinase cAMP-activated catalytic subunit alpha): ISO PMID:7769990
- PRKACB (protein kinase cAMP-activated catalytic subunit beta): ISO PMID:7769990
- RET (ret proto-oncogene): ISO PMID:10407179
- SMAD1 (SMAD family member 1): ISO PMID:17166487
- SMAD2 (SMAD family member 2): ISO PMID:17166487
- SMAD3 (SMAD family member 3): ISO PMID:17166487
- SMAD4 (SMAD family member 4): ISO PMID:17166487
- SMAD7 (SMAD family member 7): ISO PMID:17166487
- SMAD9 (SMAD family member 9): ISO PMID:17166487
- TXNRD1 (thioredoxin reductase 1): ISO PMID:19833109

Identifier: DOID:9001929
Synonyms: cranial nerve XII injury; Hypoglossal Nerve Avulsion; Hypoglossal Nerve Avulsions; Hypoglossal Nerve Contusion; Hypoglossal Nerve Contusions; Hypoglossal Nerve Injury
Parent terms: is a hypoglossal nerve disease; is a Cranial Nerve Injuries
